# carbohydrate metabolic disorder

Organism: Xenopus tropicalis
Source: Alliance of Genome Resources disease annotations
Further genes annotated only to more specific terms: 1285
Evidence codes: IEA electronic annotation

An inherited metabolic disorder that affect the catabolism and anabolism of carbohydrates.

Associated genes (8):
- mgat2l (alpha-1,6-mannosyl-glycoprotein 2-beta-N-acetylglucosaminyltransferase like): implicated via orthology, IEA based on gly-20 (Cel)
- acat1 (acetyl-CoA acetyltransferase 1): implicated via orthology, IEA based on ACAT1 (Hsa)
- LOC105947067 (transaldolase): implicated via orthology, IEA based on TALDO1 (Hsa), tald-1 (Cel)
- mgat2 (mannosyl (alpha-1,6-)-glycoprotein beta-1,2-N-acetylglucosaminyltransferase): implicated via orthology, IEA based on gly-20 (Cel)
- taldo1 (transaldolase 1): implicated via orthology, IEA based on TALDO1 (Hsa), tald-1 (Cel)
- oxct1 (3-oxoacid CoA-transferase 1): marker via orthology, IEA based on OXCT1 (Hsa)
- mpi (mannose phosphate isomerase): implicated via orthology, IEA based on MPI (Hsa)
- tpi1 (triosephosphate isomerase 1): implicated via orthology, IEA based on TPI1 (Hsa)

Identifier: DOID:2978
Synonyms: carbohydrate metabolism, inborn error; carbohydrate metabolism, inborn errors; disorder of carbohydrate transport and metabolism; inborn carbohydrate metabolism disorder; inborn errors of carbohydrate metabolism
Parent terms: is a inherited metabolic disorder
Child terms with annotated genes: PHGDH deficiency (1); glycogen metabolism disorder (29); Ogden syndrome (1); glycerol kinase deficiency (1); congenital disorder of deglycosylation (2); isolated glycolic aciduria (1); pentosuria (1); D-glyceric aciduria (1); congenital sucrase-isomaltase deficiency (1); congenital lactase deficiency (1); lactose intolerance (1); mucopolysaccharidosis (19); fucosidosis (1); glucosephosphate dehydrogenase deficiency (5); primary hyperoxaluria (4); glycoproteinosis (10); pyruvate decarboxylase deficiency (7); glucose metabolism disease (1142); fructose-1,6-bisphosphatase deficiency (2); congenital disorder of glycosylation (66); multiple carboxylase deficiency (2); Fructose Metabolism, Inborn Errors (4); Pyruvate Metabolism, Inborn Errors (24); Mannosidase Deficiency Diseases (2); galactosemia (7)
